Organism: Homo sapiens
Source: Alliance of Genome Resources disease annotations
Evidence codes: IAGP association of genotype and phenotype; IEA electronic annotation

Associated genes (2):
- CRYGC (crystallin gamma C): implicated, IAGP | implicated via orthology, IEA based on Crygc (Mmu)
- CRYGD (crystallin gamma D): implicated via orthology, IEA based on Crygd (Mmu)

Disease: cataract 2 multiple types
A cataract that has material basis in heterozygous mutation in the CRYGC gene on chromosome 2q33.
Identifier: DOID:0110235
Synonyms: CATARACT 2, COPPOCK-LIKE; cataract 2 multiple types with or without microcornea; Cataract, Coppock-Like; Cataract, Embryonic Nuclear; CCL; CRYGC-RELATED CONDITION
Parent terms: is a autosomal dominant disease; is a cataract
